Gene set: PMC8976408-12943 2022 1570 MOESM1 ESM.docx-4-Down-regulated circRNA
Species: Homo sapiens
Database: Enrichr library Rummagene signatures
Study: PMC8976408
Set type: gene sets mined from supplementary tables of open-access papers
Resource: https://rummagene.com/

Labelled down (10):
- PTGR1 (prostaglandin reductase 1)
- TRAPPC6B (trafficking protein particle complex subunit 6B)
- RANBP9 (RAN binding protein 9)
- APPL1 (adaptor protein, phosphotyrosine interacting with PH domain and leucine zipper 1)
- CHD9 (chromodomain helicase DNA binding protein 9)
- TAS2R14 (taste 2 receptor member 14)
- MCTP2 (multiple C2 and transmembrane domain containing 2)
- MBOAT2 (membrane bound glycerophospholipid O-acyltransferase 2)
- KRT15 (keratin 15)
- FCHO2 (FCH and mu domain containing endocytic adaptor 2)
